hearing loss, autosomal recessive 119
Homo sapiens, GenCC gene-disease validity submissions

Identifier: MONDO:0030480

Genes (1):
- AFG2B (AAA ATPase AFG2B): limited (autosomal recessive, ClinGen) PMID:34626583; strong (autosomal recessive, Labcorp Genetics (formerly Invitae)) PMID:34626583; strong (autosomal recessive, PanelApp Australia) PMID:34626583
